microRNA set: GO0048703 embryonic viscerocranium morphogenesis
Species: Mus musculus
Database: miEAA, miRWalk GO mature

microRNAs (16):
- mmu-let-7b-5p
- mmu-miR-125b-5p
- mmu-miR-149-5p
- mmu-miR-182-5p
- mmu-miR-223-3p
- mmu-miR-24-3p
- mmu-miR-26a-5p
- mmu-miR-27b-3p
- mmu-miR-30e-5p
- mmu-miR-324-5p
- mmu-miR-326-3p
- mmu-miR-340-5p
- mmu-miR-3960
- mmu-miR-466h-5p
- mmu-miR-7b-5p
- mmu-miR-9-5p
